# Thyroid hormone signaling pathway

Organism: Homo sapiens
Source: miEAA, KEGG mature

microRNAs (1717):
hsa-let-7a-3p hsa-let-7a-5p hsa-let-7b-3p hsa-let-7b-5p hsa-let-7c-3p hsa-let-7c-5p hsa-let-7d-5p hsa-let-7e-5p hsa-let-7f-1-3p hsa-let-7f-2-3p hsa-let-7f-5p hsa-let-7g-5p hsa-let-7i-3p hsa-let-7i-5p hsa-miR-1-3p hsa-miR-100-5p hsa-miR-101-3p hsa-miR-103a-2-5p hsa-miR-103a-3p hsa-miR-105-5p hsa-miR-106a-3p hsa-miR-106a-5p hsa-miR-106b-3p hsa-miR-106b-5p hsa-miR-107
hsa-miR-10a-5p hsa-miR-10b-3p hsa-miR-10b-5p hsa-miR-1180-3p hsa-miR-1182 hsa-miR-1183 hsa-miR-1185-1-3p hsa-miR-1185-2-3p hsa-miR-1185-5p hsa-miR-1193 hsa-miR-1197 hsa-miR-1199-3p hsa-miR-1199-5p hsa-miR-1200 hsa-miR-1202 hsa-miR-1207-3p hsa-miR-1207-5p hsa-miR-122-5p hsa-miR-1224-3p hsa-miR-1225-3p hsa-miR-1226-3p hsa-miR-1226-5p hsa-miR-1227-3p hsa-miR-1228-3p hsa-miR-1228-5p
hsa-miR-122b-3p hsa-miR-122b-5p hsa-miR-1233-3p hsa-miR-1233-5p hsa-miR-1234-3p hsa-miR-1236-3p hsa-miR-1237-3p hsa-miR-1237-5p hsa-miR-1238-3p hsa-miR-1238-5p hsa-miR-124-3p hsa-miR-124-5p hsa-miR-1243 hsa-miR-1244 hsa-miR-1245a hsa-miR-1245b-3p hsa-miR-1245b-5p hsa-miR-1246 hsa-miR-1247-3p hsa-miR-1248 hsa-miR-1249-3p hsa-miR-1249-5p hsa-miR-1250-3p hsa-miR-1250-5p hsa-miR-1251-5p
hsa-miR-1252-3p hsa-miR-1252-5p hsa-miR-1253 hsa-miR-1255a hsa-miR-1255b-5p hsa-miR-1257 hsa-miR-125a-3p hsa-miR-125a-5p hsa-miR-125b-1-3p hsa-miR-125b-5p hsa-miR-126-3p hsa-miR-126-5p hsa-miR-1261 hsa-miR-1262 hsa-miR-1263 hsa-miR-1264 hsa-miR-1266-3p hsa-miR-1266-5p hsa-miR-1268a hsa-miR-1268b hsa-miR-127-5p hsa-miR-1270 hsa-miR-1271-5p hsa-miR-1272 hsa-miR-1273h-3p
hsa-miR-1273h-5p hsa-miR-1275 hsa-miR-1276 hsa-miR-1277-3p hsa-miR-1277-5p hsa-miR-1278 hsa-miR-128-3p hsa-miR-1281 hsa-miR-1284 hsa-miR-1285-3p hsa-miR-1285-5p hsa-miR-1287-5p hsa-miR-1288-5p hsa-miR-129-1-3p hsa-miR-129-2-3p hsa-miR-129-5p hsa-miR-1291 hsa-miR-1293 hsa-miR-1294 hsa-miR-1295a hsa-miR-1295b-5p hsa-miR-1296-3p hsa-miR-1296-5p hsa-miR-1297 hsa-miR-1298-5p
hsa-miR-1299 hsa-miR-1301-3p hsa-miR-1303 hsa-miR-1304-3p hsa-miR-1304-5p hsa-miR-1305 hsa-miR-1306-5p hsa-miR-1307-3p hsa-miR-130a-3p hsa-miR-130b-3p hsa-miR-130b-5p hsa-miR-132-3p hsa-miR-132-5p hsa-miR-1321 hsa-miR-1322 hsa-miR-1324 hsa-miR-133a-3p hsa-miR-133b hsa-miR-134-3p hsa-miR-134-5p hsa-miR-1343-3p hsa-miR-1343-5p hsa-miR-135a-5p hsa-miR-135b-3p hsa-miR-135b-5p
hsa-miR-136-3p hsa-miR-137-3p hsa-miR-138-1-3p hsa-miR-138-2-3p hsa-miR-138-5p hsa-miR-139-5p hsa-miR-140-3p hsa-miR-140-5p hsa-miR-141-3p hsa-miR-142-3p hsa-miR-142-5p hsa-miR-143-3p hsa-miR-143-5p hsa-miR-144-3p hsa-miR-145-3p hsa-miR-145-5p hsa-miR-1468-3p hsa-miR-146a-5p hsa-miR-146b-5p hsa-miR-1470 hsa-miR-147a hsa-miR-148a-3p hsa-miR-148a-5p hsa-miR-148b-3p hsa-miR-149-3p
hsa-miR-149-5p hsa-miR-150-3p hsa-miR-150-5p hsa-miR-151a-3p hsa-miR-151a-5p hsa-miR-151b hsa-miR-152-3p hsa-miR-152-5p hsa-miR-153-3p hsa-miR-153-5p hsa-miR-1537-5p hsa-miR-1538 hsa-miR-154-3p hsa-miR-155-3p hsa-miR-155-5p hsa-miR-15a-5p hsa-miR-15b-3p hsa-miR-15b-5p hsa-miR-16-1-3p hsa-miR-16-2-3p hsa-miR-16-5p hsa-miR-17-3p hsa-miR-17-5p hsa-miR-181a-2-3p hsa-miR-181a-5p
hsa-miR-181b-2-3p hsa-miR-181b-3p hsa-miR-181b-5p hsa-miR-181c-5p hsa-miR-181d-5p hsa-miR-182-3p hsa-miR-182-5p hsa-miR-1825 hsa-miR-1827 hsa-miR-183-3p hsa-miR-183-5p hsa-miR-184 hsa-miR-185-3p hsa-miR-185-5p hsa-miR-186-3p hsa-miR-186-5p hsa-miR-188-5p hsa-miR-18a-3p hsa-miR-18a-5p hsa-miR-18b-3p hsa-miR-18b-5p hsa-miR-1908-3p hsa-miR-1909-3p hsa-miR-190a-3p hsa-miR-190a-5p
hsa-miR-190b-5p hsa-miR-191-3p hsa-miR-191-5p hsa-miR-1910-3p hsa-miR-1910-5p hsa-miR-1911-3p hsa-miR-1912-3p hsa-miR-1913 hsa-miR-1914-3p hsa-miR-1914-5p hsa-miR-1915-5p hsa-miR-192-3p hsa-miR-192-5p hsa-miR-193a-3p hsa-miR-193a-5p hsa-miR-193b-3p hsa-miR-193b-5p hsa-miR-194-3p hsa-miR-194-5p hsa-miR-195-3p hsa-miR-195-5p hsa-miR-196a-3p hsa-miR-196a-5p hsa-miR-196b-3p hsa-miR-196b-5p
hsa-miR-197-3p hsa-miR-1972 hsa-miR-1976 hsa-miR-199a-3p hsa-miR-199a-5p hsa-miR-199b-5p hsa-miR-19a-3p hsa-miR-19b-1-5p hsa-miR-19b-2-5p hsa-miR-19b-3p hsa-miR-200a-3p hsa-miR-200a-5p hsa-miR-200b-3p hsa-miR-200c-3p hsa-miR-200c-5p hsa-miR-202-3p hsa-miR-203a-3p hsa-miR-203b-3p hsa-miR-203b-5p hsa-miR-204-3p hsa-miR-204-5p hsa-miR-205-3p hsa-miR-205-5p hsa-miR-2052 hsa-miR-2054
hsa-miR-206 hsa-miR-208a-3p hsa-miR-208a-5p hsa-miR-208b-3p hsa-miR-208b-5p hsa-miR-20a-5p hsa-miR-20b-3p hsa-miR-20b-5p hsa-miR-21-3p hsa-miR-21-5p hsa-miR-210-3p hsa-miR-210-5p hsa-miR-211-5p hsa-miR-2110 hsa-miR-2113 hsa-miR-2114-3p hsa-miR-2114-5p hsa-miR-2115-5p hsa-miR-2116-5p hsa-miR-2117 hsa-miR-212-3p hsa-miR-214-3p hsa-miR-214-5p hsa-miR-215-3p hsa-miR-215-5p
hsa-miR-216a-5p hsa-miR-216b-3p hsa-miR-216b-5p hsa-miR-217-5p hsa-miR-218-1-3p hsa-miR-218-5p hsa-miR-219a-1-3p hsa-miR-219a-2-3p hsa-miR-219b-3p hsa-miR-22-3p hsa-miR-22-5p hsa-miR-221-3p hsa-miR-222-3p hsa-miR-223-3p hsa-miR-223-5p hsa-miR-224-3p hsa-miR-224-5p hsa-miR-2276-3p hsa-miR-2276-5p hsa-miR-2277-3p hsa-miR-2278 hsa-miR-2392 hsa-miR-23a-3p hsa-miR-23b-3p hsa-miR-24-3p
hsa-miR-2467-3p hsa-miR-2467-5p hsa-miR-25-3p hsa-miR-25-5p hsa-miR-2681-5p hsa-miR-2682-5p hsa-miR-26a-1-3p hsa-miR-26a-5p hsa-miR-26b-3p hsa-miR-26b-5p hsa-miR-27a-3p hsa-miR-27a-5p hsa-miR-27b-3p hsa-miR-27b-5p hsa-miR-28-3p hsa-miR-28-5p hsa-miR-2861 hsa-miR-2909 hsa-miR-296-3p hsa-miR-296-5p hsa-miR-297 hsa-miR-298 hsa-miR-299-5p hsa-miR-29a-3p hsa-miR-29a-5p
hsa-miR-29b-1-5p hsa-miR-29b-2-5p hsa-miR-29b-3p hsa-miR-29c-3p hsa-miR-29c-5p hsa-miR-300 hsa-miR-301a-3p hsa-miR-301b-3p hsa-miR-302a-3p hsa-miR-302a-5p hsa-miR-302b-3p hsa-miR-302b-5p hsa-miR-302c-3p hsa-miR-302c-5p hsa-miR-302d-3p hsa-miR-302d-5p hsa-miR-302e hsa-miR-302f hsa-miR-3064-3p hsa-miR-3064-5p hsa-miR-3065-3p hsa-miR-3065-5p hsa-miR-3074-3p hsa-miR-30a-3p hsa-miR-30a-5p
hsa-miR-30b-3p hsa-miR-30b-5p hsa-miR-30c-1-3p hsa-miR-30c-2-3p hsa-miR-30c-5p hsa-miR-30d-3p hsa-miR-30d-5p hsa-miR-30e-3p hsa-miR-30e-5p hsa-miR-31-5p hsa-miR-3117-5p hsa-miR-3118 hsa-miR-3119 hsa-miR-3120-3p hsa-miR-3121-3p hsa-miR-3121-5p hsa-miR-3122 hsa-miR-3123 hsa-miR-3124-3p hsa-miR-3125 hsa-miR-3126-5p hsa-miR-3127-3p hsa-miR-3128 hsa-miR-3130-5p hsa-miR-3133
hsa-miR-3134 hsa-miR-3135a hsa-miR-3135b hsa-miR-3139 hsa-miR-3140-5p hsa-miR-3142 hsa-miR-3143 hsa-miR-3144-3p hsa-miR-3145-5p hsa-miR-3147 hsa-miR-3148 hsa-miR-3149 hsa-miR-3150a-3p hsa-miR-3150b-3p hsa-miR-3151-5p hsa-miR-3152-5p hsa-miR-3153 hsa-miR-3155a hsa-miR-3155b hsa-miR-3157-3p hsa-miR-3157-5p hsa-miR-3158-5p hsa-miR-3159 hsa-miR-3160-3p hsa-miR-3160-5p
hsa-miR-3161 hsa-miR-3162-3p hsa-miR-3163 hsa-miR-3165 hsa-miR-3166 hsa-miR-3168 hsa-miR-3170 hsa-miR-3171 hsa-miR-3173-3p hsa-miR-3174 hsa-miR-3175 hsa-miR-3176 hsa-miR-3177-5p hsa-miR-3179 hsa-miR-3180 hsa-miR-3180-3p hsa-miR-3180-5p hsa-miR-3183 hsa-miR-3184-3p hsa-miR-3185 hsa-miR-3187-3p hsa-miR-3187-5p hsa-miR-3188 hsa-miR-3189-5p hsa-miR-3190-3p
hsa-miR-3190-5p hsa-miR-3191-5p hsa-miR-3192-5p hsa-miR-3194-5p hsa-miR-3196 hsa-miR-3199 hsa-miR-32-3p hsa-miR-32-5p hsa-miR-3202 hsa-miR-320a-3p hsa-miR-320b hsa-miR-320c hsa-miR-320d hsa-miR-320e hsa-miR-323a-3p hsa-miR-323a-5p hsa-miR-323b-3p hsa-miR-324-3p hsa-miR-324-5p hsa-miR-325 hsa-miR-326 hsa-miR-328-3p hsa-miR-328-5p hsa-miR-329-3p hsa-miR-329-5p
hsa-miR-330-3p hsa-miR-330-5p hsa-miR-331-3p hsa-miR-335-3p hsa-miR-335-5p hsa-miR-338-3p hsa-miR-338-5p hsa-miR-339-3p hsa-miR-339-5p hsa-miR-33a-3p hsa-miR-33a-5p hsa-miR-33b-5p hsa-miR-340-5p hsa-miR-342-3p hsa-miR-342-5p hsa-miR-345-3p hsa-miR-346 hsa-miR-34a-3p hsa-miR-34a-5p hsa-miR-34b-3p hsa-miR-34b-5p hsa-miR-34c-3p hsa-miR-34c-5p hsa-miR-3529-3p hsa-miR-3529-5p
hsa-miR-3605-5p hsa-miR-3606-3p hsa-miR-3606-5p hsa-miR-3609 hsa-miR-361-5p hsa-miR-3611 hsa-miR-3612 hsa-miR-3613-3p hsa-miR-3614-3p hsa-miR-3614-5p hsa-miR-3615 hsa-miR-3616-5p hsa-miR-3617-3p hsa-miR-3617-5p hsa-miR-3619-5p hsa-miR-362-3p hsa-miR-3620-3p hsa-miR-3622a-3p hsa-miR-3622b-3p hsa-miR-3622b-5p hsa-miR-363-3p hsa-miR-363-5p hsa-miR-3648 hsa-miR-3649 hsa-miR-3650
hsa-miR-3652 hsa-miR-3658 hsa-miR-3659 hsa-miR-365a-3p hsa-miR-365a-5p hsa-miR-365b-3p hsa-miR-365b-5p hsa-miR-3660 hsa-miR-3662 hsa-miR-3663-5p hsa-miR-3664-3p hsa-miR-3664-5p hsa-miR-3666 hsa-miR-3667-3p hsa-miR-3668 hsa-miR-367-3p hsa-miR-3672 hsa-miR-3674 hsa-miR-3678-5p hsa-miR-3679-5p hsa-miR-3680-3p hsa-miR-3682-5p hsa-miR-3685 hsa-miR-3688-5p hsa-miR-3689a-3p
hsa-miR-3689a-5p hsa-miR-3689b-3p hsa-miR-3689b-5p hsa-miR-3689c hsa-miR-3689d hsa-miR-3689e hsa-miR-3689f hsa-miR-369-3p hsa-miR-3690 hsa-miR-3692-3p hsa-miR-3692-5p hsa-miR-370-3p hsa-miR-3714 hsa-miR-371a-3p hsa-miR-371b-3p hsa-miR-371b-5p hsa-miR-372-3p hsa-miR-373-3p hsa-miR-374a-3p hsa-miR-374a-5p hsa-miR-374b-5p hsa-miR-375-3p hsa-miR-376a-3p hsa-miR-376c-3p hsa-miR-377-3p
hsa-miR-377-5p hsa-miR-378a-3p hsa-miR-378a-5p hsa-miR-378b hsa-miR-378c hsa-miR-378d hsa-miR-378e hsa-miR-378f hsa-miR-378h hsa-miR-378i hsa-miR-379-3p hsa-miR-379-5p hsa-miR-380-5p hsa-miR-381-3p hsa-miR-382-3p hsa-miR-382-5p hsa-miR-383-3p hsa-miR-383-5p hsa-miR-384 hsa-miR-3907 hsa-miR-3911 hsa-miR-3912-3p hsa-miR-3913-5p hsa-miR-3916 hsa-miR-3919
hsa-miR-3922-5p hsa-miR-3924 hsa-miR-3925-5p hsa-miR-3926 hsa-miR-3927-3p hsa-miR-3927-5p hsa-miR-3929 hsa-miR-3936 hsa-miR-3940-3p hsa-miR-3940-5p hsa-miR-3941 hsa-miR-3942-3p hsa-miR-3945 hsa-miR-3960 hsa-miR-3972 hsa-miR-3973 hsa-miR-3975 hsa-miR-3976 hsa-miR-3978 hsa-miR-409-3p hsa-miR-409-5p hsa-miR-410-3p hsa-miR-411-3p hsa-miR-411-5p hsa-miR-412-3p
hsa-miR-421 hsa-miR-422a hsa-miR-423-3p hsa-miR-423-5p hsa-miR-424-5p hsa-miR-425-3p hsa-miR-425-5p hsa-miR-4251 hsa-miR-4252 hsa-miR-4253 hsa-miR-4254 hsa-miR-4255 hsa-miR-4257 hsa-miR-4258 hsa-miR-4260 hsa-miR-4261 hsa-miR-4264 hsa-miR-4265 hsa-miR-4266 hsa-miR-4267 hsa-miR-4268 hsa-miR-4269 hsa-miR-4270 hsa-miR-4271 hsa-miR-4272
hsa-miR-4274 hsa-miR-4276 hsa-miR-4277 hsa-miR-4278 hsa-miR-4279 hsa-miR-4282 hsa-miR-4284 hsa-miR-4286 hsa-miR-4287 hsa-miR-4288 hsa-miR-4289 hsa-miR-429 hsa-miR-4290 hsa-miR-4291 hsa-miR-4292 hsa-miR-4295 hsa-miR-4296 hsa-miR-4297 hsa-miR-4301 hsa-miR-4306 hsa-miR-4307 hsa-miR-4310 hsa-miR-4311 hsa-miR-4314 hsa-miR-4316
hsa-miR-4317 hsa-miR-4318 hsa-miR-4319 hsa-miR-432-3p hsa-miR-432-5p hsa-miR-4322 hsa-miR-4323 hsa-miR-4324 hsa-miR-4325 hsa-miR-4328 hsa-miR-433-3p hsa-miR-4418 hsa-miR-4420 hsa-miR-4421 hsa-miR-4422 hsa-miR-4423-3p hsa-miR-4424 hsa-miR-4425 hsa-miR-4426 hsa-miR-4428 hsa-miR-4429 hsa-miR-4430 hsa-miR-4432 hsa-miR-4433a-3p hsa-miR-4433b-3p
hsa-miR-4434 hsa-miR-4435 hsa-miR-4436b-3p hsa-miR-4436b-5p hsa-miR-4438 hsa-miR-4441 hsa-miR-4446-3p hsa-miR-4446-5p hsa-miR-4447 hsa-miR-4448 hsa-miR-4451 hsa-miR-4452 hsa-miR-4453 hsa-miR-4455 hsa-miR-4456 hsa-miR-4458 hsa-miR-4460 hsa-miR-4463 hsa-miR-4464 hsa-miR-4465 hsa-miR-4466 hsa-miR-4467 hsa-miR-4468 hsa-miR-4469 hsa-miR-4470
hsa-miR-4471 hsa-miR-4472 hsa-miR-4473 hsa-miR-4474-3p hsa-miR-4476 hsa-miR-4477a hsa-miR-4478 hsa-miR-448 hsa-miR-4480 hsa-miR-4481 hsa-miR-4482-3p hsa-miR-4482-5p hsa-miR-4483 hsa-miR-4486 hsa-miR-4487 hsa-miR-4488 hsa-miR-4490 hsa-miR-4493 hsa-miR-4494 hsa-miR-4495 hsa-miR-4497 hsa-miR-4499 hsa-miR-449a hsa-miR-449b-3p hsa-miR-449b-5p
hsa-miR-449c-5p hsa-miR-4500 hsa-miR-4504 hsa-miR-4505 hsa-miR-450a-1-3p hsa-miR-450a-2-3p hsa-miR-450a-5p hsa-miR-450b-5p hsa-miR-4510 hsa-miR-4514 hsa-miR-4516 hsa-miR-4517 hsa-miR-4518 hsa-miR-4519 hsa-miR-451a hsa-miR-451b hsa-miR-452-5p hsa-miR-4524a-3p hsa-miR-4524a-5p hsa-miR-4524b-3p hsa-miR-4524b-5p hsa-miR-4525 hsa-miR-4526 hsa-miR-4527 hsa-miR-4531
hsa-miR-4533 hsa-miR-4534 hsa-miR-4536-3p hsa-miR-4537 hsa-miR-4538 hsa-miR-4539 hsa-miR-454-3p hsa-miR-454-5p hsa-miR-455-3p hsa-miR-455-5p hsa-miR-4632-3p hsa-miR-4632-5p hsa-miR-4633-3p hsa-miR-4635 hsa-miR-4638-3p hsa-miR-4638-5p hsa-miR-4639-3p hsa-miR-4639-5p hsa-miR-4640-5p hsa-miR-4641 hsa-miR-4642 hsa-miR-4643 hsa-miR-4644 hsa-miR-4645-5p hsa-miR-4646-5p
hsa-miR-4647 hsa-miR-4648 hsa-miR-4649-3p hsa-miR-4649-5p hsa-miR-4650-3p hsa-miR-4650-5p hsa-miR-4651 hsa-miR-4653-3p hsa-miR-4654 hsa-miR-4658 hsa-miR-4659a-3p hsa-miR-4659b-3p hsa-miR-466 hsa-miR-4660 hsa-miR-4662a-5p hsa-miR-4662b hsa-miR-4664-5p hsa-miR-4665-5p hsa-miR-4666a-3p hsa-miR-4666a-5p hsa-miR-4666b hsa-miR-4667-3p hsa-miR-4668-3p hsa-miR-4668-5p hsa-miR-4670-5p
hsa-miR-4671-3p hsa-miR-4672 hsa-miR-4673 hsa-miR-4675 hsa-miR-4676-3p hsa-miR-4676-5p hsa-miR-4677-3p hsa-miR-4677-5p hsa-miR-4679 hsa-miR-4680-3p hsa-miR-4680-5p hsa-miR-4682 hsa-miR-4683 hsa-miR-4684-5p hsa-miR-4685-3p hsa-miR-4686 hsa-miR-4688 hsa-miR-4689 hsa-miR-4690-3p hsa-miR-4691-3p hsa-miR-4691-5p hsa-miR-4692 hsa-miR-4693-3p hsa-miR-4693-5p hsa-miR-4694-3p
hsa-miR-4695-3p hsa-miR-4695-5p hsa-miR-4697-3p hsa-miR-4697-5p hsa-miR-4698 hsa-miR-4699-3p hsa-miR-4699-5p hsa-miR-4701-5p hsa-miR-4703-3p hsa-miR-4707-3p hsa-miR-4708-5p hsa-miR-4709-3p hsa-miR-4709-5p hsa-miR-4710 hsa-miR-4711-3p hsa-miR-4714-3p hsa-miR-4715-3p hsa-miR-4715-5p hsa-miR-4716-3p hsa-miR-4716-5p hsa-miR-4717-3p hsa-miR-4718 hsa-miR-4719 hsa-miR-4720-3p hsa-miR-4721
hsa-miR-4722-3p hsa-miR-4722-5p hsa-miR-4723-3p hsa-miR-4723-5p hsa-miR-4724-3p hsa-miR-4724-5p hsa-miR-4725-3p hsa-miR-4725-5p hsa-miR-4726-5p hsa-miR-4727-3p hsa-miR-4727-5p hsa-miR-4728-5p hsa-miR-4729 hsa-miR-4731-5p hsa-miR-4732-5p hsa-miR-4733-3p hsa-miR-4733-5p hsa-miR-4734 hsa-miR-4735-3p hsa-miR-4736 hsa-miR-4738-3p hsa-miR-4739 hsa-miR-4741 hsa-miR-4742-3p hsa-miR-4742-5p
hsa-miR-4743-5p hsa-miR-4745-3p hsa-miR-4745-5p hsa-miR-4746-3p hsa-miR-4747-3p hsa-miR-4747-5p hsa-miR-4748 hsa-miR-4749-3p hsa-miR-4753-3p hsa-miR-4753-5p hsa-miR-4755-3p hsa-miR-4755-5p hsa-miR-4756-3p hsa-miR-4756-5p hsa-miR-4757-3p hsa-miR-4758-3p hsa-miR-4758-5p hsa-miR-4761-3p hsa-miR-4761-5p hsa-miR-4762-5p hsa-miR-4763-3p hsa-miR-4764-3p hsa-miR-4765 hsa-miR-4768-3p hsa-miR-4768-5p
hsa-miR-4769-3p hsa-miR-4769-5p hsa-miR-4770 hsa-miR-4771 hsa-miR-4772-3p hsa-miR-4774-5p hsa-miR-4775 hsa-miR-4776-3p hsa-miR-4778-3p hsa-miR-4778-5p hsa-miR-4781-3p hsa-miR-4781-5p hsa-miR-4782-5p hsa-miR-4783-5p hsa-miR-4784 hsa-miR-4786-3p hsa-miR-4786-5p hsa-miR-4789-3p hsa-miR-4789-5p hsa-miR-4793-3p hsa-miR-4793-5p hsa-miR-4795-3p hsa-miR-4795-5p hsa-miR-4796-3p hsa-miR-4797-3p
hsa-miR-4797-5p hsa-miR-4799-5p hsa-miR-4802-3p hsa-miR-4803 hsa-miR-4804-3p hsa-miR-483-3p hsa-miR-483-5p hsa-miR-484 hsa-miR-485-3p hsa-miR-485-5p hsa-miR-486-3p hsa-miR-486-5p hsa-miR-487a-3p hsa-miR-487b-3p hsa-miR-488-3p hsa-miR-488-5p hsa-miR-490-3p hsa-miR-490-5p hsa-miR-491-3p hsa-miR-491-5p hsa-miR-492 hsa-miR-493-3p hsa-miR-493-5p hsa-miR-494-3p hsa-miR-495-3p
hsa-miR-496 hsa-miR-497-3p hsa-miR-497-5p hsa-miR-498-5p hsa-miR-4999-5p hsa-miR-499a-3p hsa-miR-499a-5p hsa-miR-499b-3p hsa-miR-499b-5p hsa-miR-5000-5p hsa-miR-5001-3p hsa-miR-5002-3p hsa-miR-5002-5p hsa-miR-5003-5p hsa-miR-5004-5p hsa-miR-5006-3p hsa-miR-5006-5p hsa-miR-5007-5p hsa-miR-5008-3p hsa-miR-5009-3p hsa-miR-500a-3p hsa-miR-500a-5p hsa-miR-500b-3p hsa-miR-501-3p hsa-miR-501-5p
hsa-miR-5010-3p hsa-miR-5010-5p hsa-miR-5011-5p hsa-miR-502-3p hsa-miR-503-5p hsa-miR-504-3p hsa-miR-504-5p hsa-miR-505-3p hsa-miR-505-5p hsa-miR-506-3p hsa-miR-506-5p hsa-miR-507 hsa-miR-508-5p hsa-miR-5087 hsa-miR-5088-3p hsa-miR-5089-3p hsa-miR-509-3-5p hsa-miR-509-5p hsa-miR-5094 hsa-miR-510-3p hsa-miR-510-5p hsa-miR-5100 hsa-miR-511-3p hsa-miR-512-3p hsa-miR-512-5p
hsa-miR-513a-3p hsa-miR-513a-5p hsa-miR-513b-3p hsa-miR-513c-3p hsa-miR-513c-5p hsa-miR-514a-5p hsa-miR-514b-5p hsa-miR-515-5p hsa-miR-516a-5p hsa-miR-516b-5p hsa-miR-517-5p hsa-miR-5189-5p hsa-miR-518a-5p hsa-miR-518c-3p hsa-miR-518c-5p hsa-miR-518d-5p hsa-miR-518e-5p hsa-miR-518f-5p hsa-miR-5190 hsa-miR-5192 hsa-miR-5193 hsa-miR-5195-3p hsa-miR-5196-3p hsa-miR-5196-5p hsa-miR-5197-3p
hsa-miR-5197-5p hsa-miR-519a-3p hsa-miR-519a-5p hsa-miR-519b-3p hsa-miR-519b-5p hsa-miR-519c-3p hsa-miR-519c-5p hsa-miR-519d-3p hsa-miR-519d-5p hsa-miR-519e-5p hsa-miR-520a-3p hsa-miR-520a-5p hsa-miR-520b-3p hsa-miR-520c-3p hsa-miR-520c-5p hsa-miR-520d-3p hsa-miR-520d-5p hsa-miR-520e-3p hsa-miR-520f-3p hsa-miR-520f-5p hsa-miR-520g-3p hsa-miR-520g-5p hsa-miR-520h hsa-miR-522-3p hsa-miR-522-5p
hsa-miR-523-5p hsa-miR-524-3p hsa-miR-524-5p hsa-miR-525-3p hsa-miR-525-5p hsa-miR-526a-5p hsa-miR-526b-3p hsa-miR-526b-5p hsa-miR-527 hsa-miR-532-3p hsa-miR-539-3p hsa-miR-539-5p hsa-miR-541-3p hsa-miR-541-5p hsa-miR-542-3p hsa-miR-543 hsa-miR-544a hsa-miR-544b hsa-miR-545-3p hsa-miR-548a-3p hsa-miR-548a-5p hsa-miR-548aa hsa-miR-548ab hsa-miR-548ac hsa-miR-548ad-5p
hsa-miR-548ae-3p hsa-miR-548ae-5p hsa-miR-548ah-3p hsa-miR-548ah-5p hsa-miR-548aj-3p hsa-miR-548aj-5p hsa-miR-548ak hsa-miR-548am-3p hsa-miR-548am-5p hsa-miR-548an hsa-miR-548ao-5p hsa-miR-548ap-3p hsa-miR-548ap-5p hsa-miR-548aq-3p hsa-miR-548aq-5p hsa-miR-548ar-3p hsa-miR-548ar-5p hsa-miR-548as-5p hsa-miR-548at-5p hsa-miR-548au-3p hsa-miR-548au-5p hsa-miR-548av-5p hsa-miR-548aw hsa-miR-548ax hsa-miR-548ay-5p
hsa-miR-548az-3p hsa-miR-548az-5p hsa-miR-548b-3p hsa-miR-548b-5p hsa-miR-548bb-3p hsa-miR-548bb-5p hsa-miR-548c-3p hsa-miR-548c-5p hsa-miR-548d-3p hsa-miR-548d-5p hsa-miR-548e-3p hsa-miR-548e-5p hsa-miR-548f-3p hsa-miR-548f-5p hsa-miR-548g-5p hsa-miR-548h-3p hsa-miR-548h-5p hsa-miR-548i hsa-miR-548j-3p hsa-miR-548j-5p hsa-miR-548k hsa-miR-548l hsa-miR-548n hsa-miR-548o-5p hsa-miR-548s
hsa-miR-548t-3p hsa-miR-548t-5p hsa-miR-548u hsa-miR-548w hsa-miR-548x-3p hsa-miR-548x-5p hsa-miR-548y hsa-miR-548z hsa-miR-550a-3p hsa-miR-552-3p hsa-miR-552-5p hsa-miR-555 hsa-miR-556-5p hsa-miR-557 hsa-miR-5571-3p hsa-miR-5571-5p hsa-miR-5572 hsa-miR-558 hsa-miR-5580-3p hsa-miR-5581-5p hsa-miR-5582-3p hsa-miR-5582-5p hsa-miR-5583-3p hsa-miR-5584-5p hsa-miR-5585-3p
hsa-miR-5585-5p hsa-miR-5586-3p hsa-miR-5586-5p hsa-miR-5587-3p hsa-miR-5587-5p hsa-miR-5588-3p hsa-miR-5589-3p hsa-miR-5589-5p hsa-miR-559 hsa-miR-5590-3p hsa-miR-5591-3p hsa-miR-561-3p hsa-miR-562 hsa-miR-563 hsa-miR-564 hsa-miR-567 hsa-miR-568 hsa-miR-5680 hsa-miR-5681a hsa-miR-5681b hsa-miR-5682 hsa-miR-5683 hsa-miR-5685 hsa-miR-5688 hsa-miR-569
hsa-miR-5690 hsa-miR-5691 hsa-miR-5692a hsa-miR-5692b hsa-miR-5692c hsa-miR-5693 hsa-miR-5695 hsa-miR-5696 hsa-miR-5697 hsa-miR-5698 hsa-miR-5699-3p hsa-miR-5699-5p hsa-miR-5702 hsa-miR-5703 hsa-miR-5706 hsa-miR-571 hsa-miR-573 hsa-miR-574-3p hsa-miR-574-5p hsa-miR-575 hsa-miR-576-3p hsa-miR-5787 hsa-miR-579-3p hsa-miR-580-3p hsa-miR-580-5p
hsa-miR-582-3p hsa-miR-582-5p hsa-miR-584-3p hsa-miR-584-5p hsa-miR-585-3p hsa-miR-585-5p hsa-miR-586 hsa-miR-587 hsa-miR-588 hsa-miR-589-3p hsa-miR-590-3p hsa-miR-591 hsa-miR-593-3p hsa-miR-593-5p hsa-miR-595 hsa-miR-596 hsa-miR-597-3p hsa-miR-599 hsa-miR-601 hsa-miR-603 hsa-miR-604 hsa-miR-605-3p hsa-miR-605-5p hsa-miR-607 hsa-miR-6072
hsa-miR-6073 hsa-miR-6074 hsa-miR-6077 hsa-miR-6079 hsa-miR-608 hsa-miR-6081 hsa-miR-6082 hsa-miR-6083 hsa-miR-6084 hsa-miR-6085 hsa-miR-6086 hsa-miR-6088 hsa-miR-6089 hsa-miR-610 hsa-miR-612 hsa-miR-6126 hsa-miR-6127 hsa-miR-6128 hsa-miR-6129 hsa-miR-613 hsa-miR-6130 hsa-miR-6133 hsa-miR-6134 hsa-miR-615-3p hsa-miR-615-5p
hsa-miR-616-3p hsa-miR-616-5p hsa-miR-6165 hsa-miR-618 hsa-miR-619-5p hsa-miR-620 hsa-miR-621 hsa-miR-622 hsa-miR-623 hsa-miR-624-3p hsa-miR-624-5p hsa-miR-625-3p hsa-miR-625-5p hsa-miR-626 hsa-miR-627-3p hsa-miR-628-3p hsa-miR-629-3p hsa-miR-632 hsa-miR-636 hsa-miR-637 hsa-miR-638 hsa-miR-641 hsa-miR-642a-3p hsa-miR-642a-5p hsa-miR-642b-3p
hsa-miR-642b-5p hsa-miR-644a hsa-miR-646 hsa-miR-647 hsa-miR-6499-3p hsa-miR-650 hsa-miR-6500-3p hsa-miR-6500-5p hsa-miR-6502-3p hsa-miR-6503-3p hsa-miR-6503-5p hsa-miR-6504-3p hsa-miR-6504-5p hsa-miR-6505-5p hsa-miR-6506-5p hsa-miR-6507-3p hsa-miR-6507-5p hsa-miR-6508-3p hsa-miR-6508-5p hsa-miR-6509-3p hsa-miR-651-3p hsa-miR-6510-3p hsa-miR-6511a-3p hsa-miR-6511a-5p hsa-miR-6511b-3p
hsa-miR-6511b-5p hsa-miR-6512-3p hsa-miR-6512-5p hsa-miR-6513-5p hsa-miR-6514-3p hsa-miR-6515-3p hsa-miR-6516-3p hsa-miR-6516-5p hsa-miR-652-3p hsa-miR-653-3p hsa-miR-653-5p hsa-miR-654-3p hsa-miR-654-5p hsa-miR-655-5p hsa-miR-656-3p hsa-miR-657 hsa-miR-658 hsa-miR-660-3p hsa-miR-661 hsa-miR-663a hsa-miR-664b-3p hsa-miR-665 hsa-miR-668-3p hsa-miR-670-3p hsa-miR-670-5p
hsa-miR-671-5p hsa-miR-6715a-3p hsa-miR-6715b-5p hsa-miR-6716-5p hsa-miR-6717-5p hsa-miR-6718-5p hsa-miR-6720-3p hsa-miR-6720-5p hsa-miR-6721-5p hsa-miR-6722-3p hsa-miR-6722-5p hsa-miR-6726-3p hsa-miR-6727-3p hsa-miR-6728-3p hsa-miR-6729-3p hsa-miR-6729-5p hsa-miR-6731-5p hsa-miR-6732-3p hsa-miR-6732-5p hsa-miR-6733-5p hsa-miR-6734-3p hsa-miR-6734-5p hsa-miR-6735-3p hsa-miR-6735-5p hsa-miR-6736-3p
hsa-miR-6737-3p hsa-miR-6737-5p hsa-miR-6738-3p hsa-miR-6739-5p hsa-miR-6741-3p hsa-miR-6742-3p hsa-miR-6742-5p hsa-miR-6743-5p hsa-miR-6745 hsa-miR-6746-3p hsa-miR-6746-5p hsa-miR-6747-3p hsa-miR-6747-5p hsa-miR-6748-3p hsa-miR-6749-3p hsa-miR-6749-5p hsa-miR-675-5p hsa-miR-6750-3p hsa-miR-6750-5p hsa-miR-6751-3p hsa-miR-6751-5p hsa-miR-6752-3p hsa-miR-6752-5p hsa-miR-6753-5p hsa-miR-6754-3p
hsa-miR-6754-5p hsa-miR-6755-5p hsa-miR-6756-3p hsa-miR-6756-5p hsa-miR-6757-3p hsa-miR-6758-3p hsa-miR-6758-5p hsa-miR-6759-5p hsa-miR-676-5p hsa-miR-6760-5p hsa-miR-6761-3p hsa-miR-6761-5p hsa-miR-6762-3p hsa-miR-6763-5p hsa-miR-6764-3p hsa-miR-6765-3p hsa-miR-6765-5p hsa-miR-6766-5p hsa-miR-6768-3p hsa-miR-6768-5p hsa-miR-6769a-3p hsa-miR-6769b-3p hsa-miR-6770-3p hsa-miR-6771-5p hsa-miR-6772-3p
hsa-miR-6772-5p hsa-miR-6773-3p hsa-miR-6777-3p hsa-miR-6777-5p hsa-miR-6778-3p hsa-miR-6778-5p hsa-miR-6779-5p hsa-miR-6780a-3p hsa-miR-6780a-5p hsa-miR-6780b-5p hsa-miR-6782-3p hsa-miR-6783-3p hsa-miR-6783-5p hsa-miR-6785-5p hsa-miR-6786-3p hsa-miR-6786-5p hsa-miR-6787-3p hsa-miR-6788-5p hsa-miR-6789-3p hsa-miR-6789-5p hsa-miR-6790-5p hsa-miR-6791-3p hsa-miR-6791-5p hsa-miR-6792-3p hsa-miR-6794-3p
hsa-miR-6794-5p hsa-miR-6795-3p hsa-miR-6795-5p hsa-miR-6796-5p hsa-miR-6797-5p hsa-miR-6799-5p hsa-miR-6801-3p hsa-miR-6803-5p hsa-miR-6804-5p hsa-miR-6805-3p hsa-miR-6805-5p hsa-miR-6806-5p hsa-miR-6807-3p hsa-miR-6807-5p hsa-miR-6808-3p hsa-miR-6808-5p hsa-miR-6809-3p hsa-miR-6810-3p hsa-miR-6810-5p hsa-miR-6811-3p hsa-miR-6811-5p hsa-miR-6812-5p hsa-miR-6813-5p hsa-miR-6814-3p hsa-miR-6815-3p
hsa-miR-6816-5p hsa-miR-6817-3p hsa-miR-6817-5p hsa-miR-6818-5p hsa-miR-6819-3p hsa-miR-6819-5p hsa-miR-6821-5p hsa-miR-6822-5p hsa-miR-6823-3p hsa-miR-6823-5p hsa-miR-6824-3p hsa-miR-6825-5p hsa-miR-6826-3p hsa-miR-6828-5p hsa-miR-6829-3p hsa-miR-6829-5p hsa-miR-6830-5p hsa-miR-6831-3p hsa-miR-6831-5p hsa-miR-6832-3p hsa-miR-6832-5p hsa-miR-6833-3p hsa-miR-6833-5p hsa-miR-6834-5p hsa-miR-6835-3p
hsa-miR-6835-5p hsa-miR-6836-3p hsa-miR-6838-5p hsa-miR-6840-3p hsa-miR-6841-5p hsa-miR-6842-3p hsa-miR-6842-5p hsa-miR-6843-3p hsa-miR-6844 hsa-miR-6845-3p hsa-miR-6846-3p hsa-miR-6846-5p hsa-miR-6847-3p hsa-miR-6847-5p hsa-miR-6848-3p hsa-miR-6848-5p hsa-miR-6849-3p hsa-miR-6851-5p hsa-miR-6852-5p hsa-miR-6853-5p hsa-miR-6855-5p hsa-miR-6856-3p hsa-miR-6856-5p hsa-miR-6857-5p hsa-miR-6858-3p
hsa-miR-6858-5p hsa-miR-6859-3p hsa-miR-6859-5p hsa-miR-6860 hsa-miR-6862-5p hsa-miR-6864-3p hsa-miR-6864-5p hsa-miR-6865-3p hsa-miR-6866-3p hsa-miR-6866-5p hsa-miR-6867-3p hsa-miR-6867-5p hsa-miR-6868-3p hsa-miR-6869-5p hsa-miR-6870-3p hsa-miR-6870-5p hsa-miR-6871-3p hsa-miR-6871-5p hsa-miR-6872-3p hsa-miR-6872-5p hsa-miR-6873-3p hsa-miR-6873-5p hsa-miR-6874-5p hsa-miR-6875-3p hsa-miR-6875-5p
hsa-miR-6876-3p hsa-miR-6876-5p hsa-miR-6877-3p hsa-miR-6879-3p hsa-miR-6879-5p hsa-miR-6880-5p hsa-miR-6881-3p hsa-miR-6882-3p hsa-miR-6882-5p hsa-miR-6883-3p hsa-miR-6883-5p hsa-miR-6884-3p hsa-miR-6884-5p hsa-miR-6885-3p hsa-miR-6885-5p hsa-miR-6886-3p hsa-miR-6887-3p hsa-miR-6887-5p hsa-miR-6888-5p hsa-miR-6890-3p hsa-miR-6890-5p hsa-miR-6891-3p hsa-miR-6891-5p hsa-miR-6892-3p hsa-miR-6893-3p
hsa-miR-6893-5p hsa-miR-6894-5p hsa-miR-6895-3p hsa-miR-7-1-3p hsa-miR-7-2-3p hsa-miR-7-5p hsa-miR-708-3p hsa-miR-708-5p hsa-miR-7106-5p hsa-miR-7107-5p hsa-miR-7108-5p hsa-miR-7109-3p hsa-miR-7109-5p hsa-miR-7110-3p hsa-miR-7110-5p hsa-miR-7111-3p hsa-miR-7111-5p hsa-miR-7112-3p hsa-miR-7113-3p hsa-miR-7114-5p hsa-miR-7150 hsa-miR-7151-3p hsa-miR-7151-5p hsa-miR-7152-3p hsa-miR-7154-3p
hsa-miR-7155-5p hsa-miR-7157-3p hsa-miR-7157-5p hsa-miR-7158-3p hsa-miR-7160-5p hsa-miR-7161-5p hsa-miR-7162-3p hsa-miR-744-3p hsa-miR-744-5p hsa-miR-7515 hsa-miR-758-3p hsa-miR-758-5p hsa-miR-760 hsa-miR-761 hsa-miR-765 hsa-miR-766-3p hsa-miR-766-5p hsa-miR-767-3p hsa-miR-767-5p hsa-miR-769-3p hsa-miR-769-5p hsa-miR-7702 hsa-miR-7703 hsa-miR-7706 hsa-miR-7843-3p
hsa-miR-7843-5p hsa-miR-7844-5p hsa-miR-7845-5p hsa-miR-7847-3p hsa-miR-7849-3p hsa-miR-7850-5p hsa-miR-7851-3p hsa-miR-7852-3p hsa-miR-7853-5p hsa-miR-7854-3p hsa-miR-7855-5p hsa-miR-7856-5p hsa-miR-7973 hsa-miR-7974 hsa-miR-7975 hsa-miR-7977 hsa-miR-802 hsa-miR-8052 hsa-miR-8053 hsa-miR-8054 hsa-miR-8055 hsa-miR-8059 hsa-miR-8062 hsa-miR-8063 hsa-miR-8064
hsa-miR-8065 hsa-miR-8066 hsa-miR-8067 hsa-miR-8068 hsa-miR-8069 hsa-miR-8071 hsa-miR-8072 hsa-miR-8074 hsa-miR-8075 hsa-miR-8076 hsa-miR-8077 hsa-miR-8079 hsa-miR-8080 hsa-miR-8081 hsa-miR-8082 hsa-miR-8084 hsa-miR-8085 hsa-miR-8087 hsa-miR-8485 hsa-miR-873-3p hsa-miR-873-5p hsa-miR-874-3p hsa-miR-875-3p hsa-miR-875-5p hsa-miR-876-3p
hsa-miR-877-3p hsa-miR-877-5p hsa-miR-885-5p hsa-miR-887-5p hsa-miR-889-3p hsa-miR-889-5p hsa-miR-890 hsa-miR-891a-3p hsa-miR-891b hsa-miR-892b hsa-miR-892c-3p hsa-miR-9-3p hsa-miR-9-5p hsa-miR-921 hsa-miR-922 hsa-miR-924 hsa-miR-92a-1-5p hsa-miR-92a-2-5p hsa-miR-92a-3p hsa-miR-92b-3p hsa-miR-92b-5p hsa-miR-93-3p hsa-miR-93-5p hsa-miR-935 hsa-miR-937-5p
hsa-miR-938 hsa-miR-939-3p hsa-miR-939-5p hsa-miR-940 hsa-miR-941 hsa-miR-942-3p hsa-miR-942-5p hsa-miR-944 hsa-miR-95-3p hsa-miR-95-5p hsa-miR-9500 hsa-miR-96-5p hsa-miR-98-3p hsa-miR-98-5p hsa-miR-99a-5p hsa-miR-99b-3p hsa-miR-99b-5p
